JDP2 human tf ARCHS4 coexpression
Homo sapiens, Enrichr library ARCHS4 TFs Coexp

Set type: genes whose expression correlates most with the named gene across public RNA-seq samples
Resource: http://amp.pharm.mssm.edu/archs4

Genes (299):
ABCD1, ABTB1, AC018755.18, ACP5, ACSL1, ADAM33, ADAM8, ADAP2, ADGRA2, ADGRE2, ADGRG3, ALOX5, ANXA11, AOAH, AP5B1, AQP9, ARAP1, ARHGAP27, ARHGEF2, ARHGEF40, ARRB2, ARSA, ATOSB, BCL3, BCL6,
BRI3, C19orf38, C1QA, C1QC, C3AR1, C5AR1, CALHM2, CAPG, CCR1, CCR5, CD14, CD163, CD248, CD300C, CD300LB, CD4, CD68, CEACAM3, CEBPB, CEBPD, CFP, CHMP4B, CHST15, CLCN7, CLEC4E,
CLEC5A, CLEC7A, CMKLR1, CSF1R, CTDSP1, CTSB, CTSD, CTSH, CTSK, CTSL, CTSS, CTSZ, CXCL16, CYBA, CYBB, CYTH4, DENND3, DOK3, DRAM1, DSE, EFHD2, EHBP1L1, EHD1, ELL, EMILIN2,
ENG, EVA1B, FAM20C, FBLN2, FCER1G, FCGR2B, FCGR3A, FCGRT, FERMT3, FGR, FHOD1, FKBP15, FMNL1, FOLR2, FOSL2, FPR3, FTH1, FTL, FUCA1, GAA, GAB2, GMIP, GNAI2, GPR84, GPX1,
GRAMD1A, GRB2, GRINA, GRN, HCK, HK3, HLX, HMOX1, IFI30, IFNGR2, IGF2R, IL13RA1, IL17RA, IL1R2, IRAK3, ITGAM, ITGAX, ITGB2, ITGB5, KCNQ1, KIAA0930, LACC1, LAMP1, LAPTM5, LASP1,
LGALS9, LGMN, LHFPL2, LILRA6, LILRB1, LILRB2, LILRB3, LILRB4, LILRB5, LITAF, LRP1, LRP10, LRRC25, LYN, MAFB, MAN2B1, MAN2B2, MAP3K3, MAP7D1, MAPKAPK2, MCL1, METRNL, MGAT1, MMP14, MMP19,
MMP9, MOB3C, MPEG1, MRC2, MS4A7, MSC, MVP, MXRA8, MYO1F, MYO9B, NADK, NCF1, NCF1C, NCF2, NCF4, NFAM1, NFKB2, NFKBIE, NINJ1, NLRC4, NOD2, NPC2, NPL, NR1H3, NUCB1,
OGFR, OLFML2B, OSCAR, PFKFB3, PHC2, PI4K2A, PIK3R5, PILRA, PLAUR, PLCB2, PLD3, PLEKHM1, PLEKHM2, PLEKHO1, PLXND1, PPARD, PPM1M, PPP1R12C, PPP1R18, PPP1R9B, PRKCD, PSAP, PTAFR, PXDC1, QSOX1,
RAB35, RAB5C, RAB7B, RAPGEF1, RARA, RASGRP4, RELB, RELT, RHOG, RIN3, RNASE1, RNF19B, RXRA, SBNO2, SECTM1, SEMA4A, SEMA6B, SH3BP1, SH3BP2, SIGLEC1, SIGLEC14, SIGLEC5, SIGLEC7, SIGLEC9, SIRPA,
SIRPB2, SLAMF8, SLC11A1, SLC15A3, SLC16A3, SLC2A6, SLC31A2, SLC36A1, SLC43A2, SLC49A3, SLC66A2, SLC6A6, SLC7A7, SLC8B1, SLCO2B1, SNX18, SNX8, SPHK1, SPI1, SQOR, SRC, STAB1, STAT6, STK40, STX11,
STXBP2, TBC1D2B, TCIRG1, TFE3, TGFB1, THBD, THEMIS2, TICAM1, TIMP2, TLN1, TLR2, TLR4, TLR8, TMEM119, TMEM127, TMEM51, TNFAIP2, TNFRSF1A, TNFRSF1B, TNFSF12, TNFSF13, TNIP1, TNS3, TOM1, TREM1,
TREM2, TRPM2, TSPAN4, TWF2, TWIST2, TYMP, TYROBP, UBTD1, UNC93B1, USF2, VASP, VAV1, VPS37C, VSIG4, VSIR, WAS, ZBTB7B, ZC3H12A, ZDHHC18, ZDHHC7, ZMYND15, ZNF385A, ZNF710, ZYX
